Set: Omega 6 fatty acids in senescence
Species: Homo sapiens
Database: Harmonizome dataset WikiPathways Pathways 2024
Link: https://www.wikipathways.org/pathways/WP5424.html
Set type: pathway
Association: protein-pathway associations from curated pathways
Measurement: association by literature curation

Genes (48):
AKR1B1, GPX1, HPGDS, SERPINE1, HPGD, NAT2, GGT1, TBXAS1, ELOVL2, RB1, ALOX15B, ALOX5AP, PTGS2, GGT5, SLCO2A1, ALOX12, PTGDS, PTGS1, ELOVL5, PTGIS, AKR1C3, PTGES, CDKN1A, PLA2G4A, GSTP1,
ABCC4, EPHX2, PTGES3, LTC4S, ALOXE3, FADS1, CYP4F8, LTA4H, PRXL2B, DECR1, PTGES2, DPEP1, TP53, SIRT1, MAPK11, DPEP2, FADS2, CBR1, ALDH1A1, CYSLTR1, ALOX15, ALOX5, PTGR2
